Set: TG(22:2(13Z,16Z)/18:3(9Z,12Z,15Z)/20:5(5Z,8Z,11Z,14Z,17Z))
Species: Homo sapiens
Database: Harmonizome dataset HMDB Metabolites of Enzymes
Link: http://www.hmdb.ca/metabolites/HMDB54577
Set type: metabolite
Association: protein-metabolite associations by manual literature curation
Measurement: association by literature curation

Genes (34):
- APOA1 (apolipoprotein A1)
- APOA4 (apolipoprotein A4)
- APOA5 (apolipoprotein A5)
- APOB (apolipoprotein B)
- APOC3 (apolipoprotein C3)
- APOE (apolipoprotein E)
- CD36 (CD36 molecule (CD36 blood group))
- CEL (carboxyl ester lipase)
- CES1 (carboxylesterase 1)
- CETP (cholesteryl ester transfer protein)
- CPT1A (carnitine palmitoyltransferase 1A)
- CPT1B (carnitine palmitoyltransferase 1B)
- CPT2 (carnitine palmitoyltransferase 2)
- DGAT1 (diacylglycerol O-acyltransferase 1)
- DGAT2 (diacylglycerol O-acyltransferase 2)
- LIPA (lipase A, lysosomal acid type)
- LIPC (lipase C, hepatic type)
- LIPE (lipase E, hormone sensitive type)
- LIPF (lipase F, gastric type)
- LIPG (lipase G, endothelial type)
- LPL (lipoprotein lipase)
- MGLL (monoglyceride lipase)
- MOGAT1 (monoacylglycerol O-acyltransferase 1)
- MOGAT2 (monoacylglycerol O-acyltransferase 2)
- MOGAT3 (monoacylglycerol O-acyltransferase 3)
- MTTP (microsomal triglyceride transfer protein)
- P4HB (prolyl 4-hydroxylase subunit beta)
- PLB1 (phospholipase B1)
- PNLIP (pancreatic lipase)
- PNLIPRP1 (pancreatic lipase related protein 1)
- PNLIPRP2 (pancreatic lipase related protein 2 (gene/pseudogene))
- PNPLA3 (patatin like domain 3, 1-acylglycerol-3-phosphate O-acyltransferase)
- PNPLA4 (patatin like domain 4, phospholipase and triacylglycerol lipase)
- SLC27A1 (solute carrier family 27 member 1)
